# AGCAGGC

Organism: Homo sapiens
Source: miEAA, miRBase Seed family mature

microRNAs (1):
hsa-miR-4690-5p
